Pramipexole
Homo sapiens, Harmonizome dataset DrugBank Drug Targets

A member of the class of benzothiazoles that is 4,5,6,7-tetrahydro-1,3-benzothiazole in which the hydrogens at the 2 and 6-pro-S-positions are substituted by amino and propylamino groups, respectively. (Chemical Entities of Biological Interest Ontology, CHEBI_8356)

Link: http://www.drugbank.ca/drugs/DB00413
Set type: drug
Association: protein-drug associations by manual literature curation
Measurement: association by literature curation

Genes (16):
ADRA2A, ADRA2B, ADRA2C, DRD1, DRD2, DRD3, DRD4, DRD5, HTR1A, HTR1B, HTR1D, HTR2A, HTR2B, HTR2C, SLC22A1, SLC22A2
